# REST (part 1 of 4)

Organism: Homo sapiens
Source: Harmonizome dataset ENCODE Transcription Factor Targets
Set type: transcription factor
Association: target gene-transcription factor associations by binding of transcription factor near transcription start site of gene
Measurement: transcription factor DNA-binding by ChIP-seq

RE1-silencing transcription factor. This gene encodes a transcriptional repressor that represses neuronal genes in non-neuronal tissues. It is a member of the Kruppel-type zinc finger transcription factor family. It represses transcription by binding a DNA sequence element called the neuron-restrictive silencer element. The protein is also found in undifferentiated neuronal progenitor cells and it is thought that this repressor may act as a master negative regular of neurogenesis. Alternatively spliced transcript variants have been described [provided by RefSeq, Jul 2010] (NCBI Entrez Gene Database, 5978)

Genes (10905):
BAP1, CYB5D2, IST1, INO80, ANKEF1, FBXW9, BNIP2, DMXL1, ATAD5, LOC100130872, GAGE12G, CXXC4, REPIN1, APEX1, PIGG, RAD50, MAP2K6, GPR107, FXN, DSTYK, MCM7, LOC644656, MIR4638, IL1RAP, ADGRF4,
GGT8P, NAE1, PSMD13, NFAT5, NOP16, CHST8, CHKA, HCN3, CUEDC2, PPAN, C11orf87, ERMAP, GMNN, PPP1R10, PTP4A2, BCL2L2, CSTA, H4C3, QSOX1, ABCA5, CASTOR1, PLBD2, BAZ2B, FAM114A2, PREX1,
LOC283922, CFL1P1, CNTNAP4, NEURL1B, NOL10, FGF9, LOC728730, GATAD1, EIF4E3, REPS2, LRRC4B, HCN4, DLX3, AHI1-DT, MB, REREP3, KCTD5, IL26, LOC727710, CBLN1, LRCH1, DMAC2, PDE10A, PEX5, CKLF,
MRPL53, ADCYAP1R1, KLHL8, MIR2276, ELOVL7, PPP2CB, CCM2, C3orf18, GPC4, CNRIP1, MIR34C, CIMAP1A, GJC1, CTNNA2, PXDN, KCNIP2, JOSD1, PPM1G, GPC6, POU4F3, RABGEF1, ATP5MF-PTCD1, HYOU1, PDCD6, CFAP96,
ART4, REST, CFAP206, NANOS1, B3GNT1, MIR101-2, VSIR, GP9, PPP3CB, CDH10, COL16A1, CKAP4, FBXL21P, DRICH1, KIF26B, AFAP1L2, DENR, PTPRH, GPX4, REEP3, RERE, CLDN25, PKN1, MRPS24, KIF1C,
LYST, GTF2H1, FAM20B, GTF3C6, ADAMTS15, AGMAT, OR10K1, DBIL5P, FGF18, H3C14, ASPHD2, DDX6, MSL2, FAM241B, CDC42EP1, ALDH1B1, RUBCN, PLP2, POLR3K, PRAF2, ARHGEF25, PLA2G4A, CHRNB1, MIR1260B, CCDC39,
MIR375, MIR4683, MTFR1, NFE2L1, COLCA1, MIR4256, FAM76A, LOC100126784, IKZF2, AKAP8L, METTL22, PXYLP1, DUSP4, P2RY14, KHK, BIRC7, HMGN1, KRTAP4-9, FCGRT, RARB, RAVER2, ITM2B, LOC389033, PSD, DRD2,
JPH1, C3orf52, ARHGAP29, HLTF, APOBR, MBOAT7, PUS7, HDDC3, CAMK2G, DLGAP1, IL17RE, GP1BA, CCDC61, LOC100506801, GNA13, FHIP2B, CPOX, KLHDC9, CDK10, LOC283683, MROH6, FOXP2, CAPS2, MAGI1, LOC285074,
MIR638, NDP, CBLB, CEBPD, CCDC17, GSTM1, HERPUD1, DCLK2, CC2D1B, OPA1, IGFBP2, NYAP2, PIGV, GIMAP4, CABLES1, PRR34, ABCC4, DYNLL2, LMNB2, FAM174C, PCDHA5, LOC645513, GGACT, GLMP, RAB15,
DHRS11, C1S, PROSER1, MRPS12, RD3, AGXT, ACLY, COQ2, ACBD6, ETF1, PRRG2, MRPS17, CMKLR1, GHITM, DEGS1, LINC00410, BORCS7-ASMT, PSMB7, RESP18, AKIRIN2, CEP290, ICA1, MARCHF7, COL3A1, RBM42,
QPCT, MIR3138, SLC66A3, PSMC2, DDX18, NOTCH2NLA, ENPP4, RALGDS, ESAM, ATL1, C14orf132, PAQR3, CPEB4, MTHFD2, ISG15, GFOD1, PDCD11, PDXDC1, GPR161, DMC1, GET4, LRRC3B, FARSB, HTT, FIBCD1,
NPRL3, ARFGAP1, IFNLR1, CPED1, MBLAC2, GNPDA1, PCDH19, RBX1, FANCE, MBD6, BECN1, NKX6-1, PARPBP, PTGR1, FAM13B, NR2C1, PRL, NABP1, NDOR1, ARMC10, CORO2B, PLAG1, MCM2, FAM133B, KRT78,
BMP6, MRAS, FGD4, PLAGL2, NCR3LG1, HARBI1, CCNB1, INTS6L, POLR1C, C1QTNF4, MAPK11, FXYD7, ETV2, FAM218A, C3orf38, CCDC8, MIR512-1, NDUFV2, MORN5, OFD1, HDDC2, NDUFAB1, HAUS2, MEGF6, P2RX4,
GABARAPL2, RAB8B, ATXN8OS, IPO8, NBR1, BCAR1, PPFIA4, IGSF8, DUSP3, ING5, ARMC9, CCKBR, PPP2R1B, MTOR, PPTC7, MBLAC1, PLXNC1, DICER1, DDX50, NXPH1, COMMD5, EPS8L3, HARS1, FJX1, LGI4,
PTPRS, ACAP2, DZANK1, DTD2, OXR1, BACH2, AMOTL2, MRPL3, RADX, AFG3L2, DBI, OTUD3, DNAJC30, ERICH6B, KIF27, MAP2K3, MIR3180-5, NXF3, MIR1539, ASPNAT, MIR1915, GARRE1, KRIT1, MIR1236, FIP1L1,
PRMT3, NDUFAF4, CCDC69, AP4M1, RBSN, PNN, ETNK2, MIR612, DGCR11, ABRACL, EXTL2, MIR3945, GAS2L3, LOC643542, MACROH2A2, ESCO1, CPNE9, IL15, HEPH, PHF10, CAMLG, CCNI, PPP4R1L, GALC, ANAPC7,
NR4A3, KPNA7, MIR4710, CHMP6, TMEM132E-DT, POGLUT2, LPIN1, PPP1R8, DLX5, LOC391322, ATXN7, ELOVL3, COMMD1, PSMB4, LGI2, MAP4K4, ABHD12, ASIC3, CNOT7, PRC1, CCDC88C, RAB43, LSM11, APP, PACSIN2,
EIF4E2, MIR4653, INKA1, DLK1, CDC25B, MTNR1B, CNDP2, CDX2, MIB2, PHC3, ANKRD12, CLRN1-AS1, CYP2R1, FBXW4, ITGB7, KLHL1, MAP4K3, MAOB, NFKB2, CPA1, DBF4, CEP85, DNAJC11, INHBA, MIA2,
EXOSC5, GRB2, IL9, ATP6V1G1, DACT1, RBM28, LRRFIP2, RAB40B, GIT1, EIF2AK4, MTMR8, ARHGEF16, H3C4, C2orf15, DLEU2, MOSPD1, DCTN4, MIR1286, ACTG1, MPV17L, CSRNP1, CRB2, HBP1, PTPN12, PKP3,
OSGEP, CYCS, RCHY1, CCDC59, PLA2G3, CCNT2, MIR3186, CRAMP1, HEXIM1, COQ7, FANCG, HPF1, CRH, ADCY5, LINC02909, MS4A3, CSRP2, H2BC14, MRPL46, ATXN2, MIR128-1, L3HYPDH, H2BC21, LOC100505622, EZH2,
MPP1, TSLIG3B, GSTA7P, IL27, GLA, NHLRC3, FUZ, CDH1, GPER1, FBXO38, ANK2, ATP5PF, INO80B, DDX1, CDKN2A, CFAP69, MAPDA, POMK, ARRDC4, HSBP1L1, FYTTD1, PROCA1, PGAM2, CCT6A2P, ANAPC5,
GRB7, BBX, PRP4K, MTMR9, AXL, GUSBP4, IL11RA, LARGE2, BIRC6, ITPKB, AGPAT1, LOC100630918, MZF1, HPCAL4, RBM10, CMSS1, NPBWR1, NME2, ERICH6, AIM2, ETAA1, MAEA, OAZ2, KIF21B, ADAMTS14,
ATP2B3, JUNB, CCDC127, LRFN3, PTCHD4, CLTA, OTULIN, PLEC, MGST3, MLC1, AKIP1, BTF3, GSTM4, PRKAR1B, PCNT, RAB3B, LRATD1, KCNE4, EIF3E, NUP155, MED21, NFKBIA, BCHE, ANKRD31, HACL2,
ATXN7L3, MS4A10, FLJ42351, PYGL, SMIM29, LBR, GAGE12J, CIART, CT83, CERS1, DDX25, PIPOX, MIR4756, DNAAF19, PMS2, RASL11A, PRMT6, CAP1, ARL8A, RASL11B, CTAG1B, LAS1L, FBXO7, RBM39, ITSN2,
ADAT2, NR2F6, OSCP1, PHTF2, HPCAL1, ENO2, LOXL4, MIR132, C21orf91, LINC01465, PCNX1, LOC100506124, IWS1, MMP16, C2orf72, CATSPERD, PANX2, ACTB, LOC100287632, F2, GH2, FPR2, KMO, KBTBD2, GNG3,
MYCBP, PTRHD1, AHSG, PPP1R7, EYA3, GBX2, ADAM23, CRTC3, CABIN1, DNAJC25, RCL1, NCAM1, CBFA2T2, EEF1D, ANXA2, MBD2, CECR7, POMC, MARK2, LINC00221, PRDM4, MST1L, POM121C, KPNA4, TMEM266,
PIN4, PTGFRN, PAX5, ATG4B, CEP126, HYLS1, HS2ST1, GAD1, GIPR, MAP3K2, POLM, EIF1AX, AGL, LINC00327, HOXC4, MICALL2, LRRFIP1, GAS1, DAW1, PLPPR1, FLVCR1-DT, PPOX, LIMK1, AP1AR, GPSM1,
FBXO33, ANPEP, CANT1, MTTP, PMAIP1, ETS1, PLGRKT, EIF1AY, JMJD7-PLA2G4B, INSYN1, BCL3, GARIN2, LRRC20, HSP90AA1, KRTAP4-8, COMMD3, EXD2, LRRC1, PDE3A, MYH10, PLK3, PTEN, CST3, MIR1208, PHRF1,
PHOX2A, HCG25, ABCA7, HLA-DQA1, HHATL, DDX5, ALKBH6, MIR33A, C1QTNF3-AMACR, NALCN, ACTR1B, MRPS27, PFDN4, RTL8C, HNMT, FCGR2A, NAPB, FUS, FBLIM1, C19orf12, SACK1B, RPP38-DT, CD163L1, ASRGL1, PSMC3IP,
CAMKMT, LOC100507156, ID1, RDH14, CRLS1, DNAJC14, PLXNB3, ERV3-1, GASK1B, CYB561D2, PHC1, AMOT, PLPPR4, PWP1, RAB11A, ISLR, MIR1306, PRODH2, MIR3155B, PEX7, RAPH1, EXOSC8, FLJ21408, RABGGTB, MX2,
COMMD7, BRD10, CCDC12, HRAS, ANGPTL6, LOC100505716, MYL12B, MIR484, ARHGEF12, GALP, KBTBD6, GABRB3, GNG7, KLHDC1, BRAT1, DORIP1, KRTAP9-4, MAGEA5P, MICAL1, CCL24, ATRAID, KLHL11, COX7B, C3AR1, PSMD1,
PKIG, ALDH5A1, PPP4C, MIR3692, MIR570, OSTM1, DDI1, MIMS1, ISM2, NRARP, SPINDOC, ADAM17, MAPK6, GCK, ARHGAP19, COLGALT2, ACADSB, FKBP3, CGGBP1, PSAP, FAAH, GABBR2, ATP1B1, FCN3, MEIOB,
RBM34, MAPK8IP2, CTNS, HIVEP1, ASPH, CLIC1, PURB, EIF2S1, GDPD3, HCFC1R1, MIR758, BPNT2, MIR1229, FASTKD5, KY, LIMCH1, KLF5, ACTR6, ALDH1L2, COPS8, CRYBA4, MIR1468, MIR4734, NLRX1, ANKRD30BL,
NADK, FOXD2, FNDC3B, MAFG, ARAF, LNP1, PPP2R3A, LY6S-AS1, GPD1L, GNRHR2, DNPEP, LOC100507373, DHFR2, ARIH2, NMT1, GNG8, FAM234B, C12orf43, CGB3, AGO1, PTPN1, FBXO22, MXRA8, MED12L, NOL8,
H3C2, AKR1B1, ARHGEF10L, HES2, LINC02870, DUSP16, ANXA3, ATXN7L2, RETREG2, KIAA1143, HOXD8, NOMO3, KHDC4, NSA2, C8orf44, LRCH2, CDH15, MIR548AD, MACROH2A1, ISG20, CCNG2, COPB2, FNDC10, PRR7, CHLSN,
COL1A1, ANKRD20A1, PABPC1, CYP4F3, GAS5, CA14, DHX38, LINC00525, GPR137B, EML4, MAP10, DISP1, CDC123, DENND10P1, EFS, CHKB-CPT1B, RIGI, GSK3A, GTF3C5, EMC3, HEY1, PARP10, FAM8A1, PIK3R1, NUPR1,
ACADVL, FGFR3, PLEKHH1, CYP2D6, MAIP1, INTU, DCC, PRSS57, NDUFV3, METAP1D, CEPT1, FAM199X, MTMR14, DLL1, KCTD6, PPAN-P2RY11, FASTKD1, RASD1, CAPZA2, ARL3, ARHGAP31, DCP1A, IPPK, PKD2, HPGD,
HOXC6, BTBD2, GYPA, PCLAF, PAK3, OSBPL7, KCNH8, HOOK2, MDH2, CLOCK, GAL3ST3, FSD2, NKRF, CRLF2, HNRNPUL2-BSCL2, FIGNL2, TASOR, C1RL-AS1, CDRT15P3, BBS4, MAPKAPK5-AS1, OAZ1, ALDH18A1, HSP90AB2P, OSM,
ADAMTS4, HEBP2, NUP35, MED30, DNAI1, LINC00029, DRC9, FN3K, PXN, SRARP, MIR27A, PDCD5, EAF2, KDM4B, KCTD13, COPS4, POU4F2, NOVA1, PCBP4, CDCA8, MGAT4B, C17orf58, RAB3IP, PLEKHO2, PBLD,
GPALPP1, H2AZ2, JAKMIP1, PI15, ESPL1, EID1, CC2D1A, MIR4488, CHRM2, NPS, CENPL, LINC02913, CLK3, PBX2, BDP1, CCDC77, HAPLN2, HEXB, DAP3, EIF3C, INSYN2B, LAMTOR1, PTCD3, DUT, LENG9,
ESRP2, MNX1, INVS, GRK4, TSLIG3C, ARRB2, GRIK4, BBS2, FER, NR5A2, CPXM1, MID2, PUM1, ACSS1, PNO1, ERP29, APBA3, PICK1, CLDND2, GNPTG, NOL7, LTBP3, ADGRE5, LRRC8C, H2AZ1,
PARD6A, NSMF, DCP2, LOC344967, LOC100133315, ELMO1, GAN, DTWD2, MIR1181, CARTPT, EPHB2, CNTN2, AQP3, PEPD, MYO19, OR1E1, GOT1, KCNH7, COPZ2, LRRC46, OSBPL8, NUP160, FDXR, PXMP2, CNKSR2,
COPRS, CDC20, LBX2, LSM3, PEAK1, CARS2, CAPNS1, PRG3, RAN, PTPN6, PRDM10, CBARP, POU2AF3, PVALEF, KCNK13, RAD51D, E2F3, FBXL4, JPH4, LINC00189, MTFR1L, ABL1, DENND4A, ELOVL4, PTAR1,
DOK2, MORC2-AS1, MROH2B, CEP43, DERL2, BZW1, AMZ2P1, PPDPF, LINC00304, MTPN, COQ8B, MTFMT, LRRC15, ADAMTS6, FTL, ELK4, REXO1L2P, DNAJC21, EOMES, E2F4, AMBN, DNAJC10, DHX16, MINDY3, KIAA1217,
GTF2H2C_2, ABCB8, ACSS3, GALNT4, SPEN-AS1, CKM, FCRLB, KLLN, FAM151B, MIR219A1, BMAL1, FOXP1, FAM227B, MYO9A, RELCH, HNRNPM, ATP5PD, PPARG, LMTK3, MIR548Z, GLRX5, LMAN2, NEUROD4, AJM1, KMT2A,
INTS7, PSMB9, MCEE, NOL3, PRPF38A, APAF1, GALNT5, AASS, WASHC5, FYCO1, CDC7, CDC42BPB, PTDSS1, LOC155060, HMGA1, DOCK2, POLR1B, DNAJB11, NXPE3, MPPED2, ARL4D, ARVCF, ITGA11, PELI1, EIF2B1,
JPT2, MAN2B1, CTNNB1, ASIC1, CNEP1R1, MON2, NCF4, LOC200726, MYL4, MDP1, LYPD3, GAREM2, IGF2BP3, ENOPH1, GRHPR, ARPC2, MRPL32, NIBAN3, LMBRD2, BGN, JAK2, LTBP4, COA7, ABCG2, NID1,
CEP97, PIK3R6, ARHGAP15, LIX1L, SLF2, PIK3CA, MYO1D, ITGA6, CDC34, NUDT16, MVK, HDAC8, NEURL1, GOLT1A, MED25, CD79A, MIDEAS, PLEKHA5, GOLGA3, CACNA1D, CD7, MTA2, FBXL7, PIM2, PAX2,
ATP5MG, FH, KRTAP2-1, FANK1, RBM12B-AS1, CDR2L, CREG1, GJA10, MPST, PTK2B, BRINP1, PIGB, BEST1, LY6H, FOXJ2, CCDC85A, ZNF875, FOXK1, LOC400548, CNIH2, CAB39, IARS1, LINC01963, MSTO1, CDK13,
KDM1B, MALAT1, POLR2J3, PAXX, ATP6V0A1, LARP7, GGPS1, PCSK5, B9D1, CCL1, FAM216A, ODAD3, NDUFS4, MEGF10, H4C11, LITAF, CEP19, CCDC80, BOLA2, REXO1, NPY4R, MIR301B, CA6, REXO2, NHSL1,
LOC644961, ADGRA2, KCNS2, C8orf82, ALKBH3, ARMH3, FLNB, DEDD2, LSM7, HERC1, CD300LG, TSLIG2, PCSK6, CEP76, COL1A2, AAR2, ENO1, GRIK2, GON4L, DPY19L1, GPR25, BMP4, CCDC102B, RALY, MED7,
CENPN, IFT140, DACH1, C19orf44, RBP4, CCDC171, ATP8A1, ALKBH4, CERK, NRBP2, CEMP1, DUX4L5, ERAL1, PODXL2, CCDC85C, GBA1LP, METTL16, FGFR1OP2, NOTCH1, KLHL10, PLEKHF2, WASHC2C, ANKRD29, CASD1, GGT3P,
IFT80, CACNG4, RBM6, HMOX1, GTF2H5, BLK, MAPK9, POC1A, MRPL28, ELL, CCDC163, METTL5, GMPPA, RFC5, EHD1, GPR155, GCKR, PPP1R18, CCL26, EEF1AKMT3, INCA1, FAM86HP, LPP-AS2, MTMR7, MOSPD2,
KLHDC10, NTRK2, ENOSF1, NRIP3, MIR4521, BCAP31, PCBD1, NCF2, MYL6B, NEU4, ARMCX5-GPRASP2, CRYGC, EPHA5, GOLPH3, CRYBG1, MYO1B, POLR2A, GNAO1, CCNJL, GAB3, ANKRD37, C12orf57, BRSK1, HLF, CTDNEP1,
MIR4785, CA8, HCRT, PDXDC2P-NPIPB14P, APBB2, ERRFI1, HES7, BCL2L1, FBXL15, NAGPA, PLEKHG2, MIR4658, PKN2, ANO4, OAT, RCAN1, ABHD6, ABLIM1, PIK3CB, E4F1, AP5Z1, CRISPLD1, CD82, PCSK2, RABGGTA,
OTOP2, PAPSS2, RAD17, CBX6, GCNT3, C11orf91, ANKS1B, CDKN2D, GABPA, GLYCTK, ARHGAP19-SLIT1, PEX10, NCAPH2, PLPP2, GSK3B, E2F8, ANKIB1, MAP2K2, CYP24A1, CDKN2B-AS1, RBPJ, MMUT, C4orf46, HK2, BTN3A1,
RAB5B, PPY, MIR1204, LSM10, CSPP1, RAB2A, CD302, CHRM5, MEPCE, CDKL1, CKS1B, MDM2, HNRNPH1, GMPR2, MIR329-1, MYOD1, PCDHGA1, CYTH1, CCK, ANKRD27, BPHL, SPACA9, HILPDA, MIR658, KRABD1,
GARIN5B, BACH1, DCTPP1, ABTB3, GANC, PEG10, CAND2, MPZL1, CYC1, HMGN3, KRTAP9-2, LIMK2, CLEC3B, ENTPD7, MIR142, BMPR1A, LETMD1, MRPL52, IFT81, LGALS3BP, CRMP1, ANO8, AUTS2, DTNA, FAAP100,
ENTPD8, COG1, LAMA5, FNDC4, ATF5, FGF19, IMMT, BRF1, LMAN2L, MICALL1, ACOT9, LIN28A, SPMIP4, FABP1, CELF1, CABLES2, HES5, NRSN2, CCNO, PRICKLE4, TMEM267, GRM7, HDHD3, FCHO1, GSE1,
CCNA1, MAFK, RAVER1, KIAA1210, PON3, MIR3648-1, KDSR, CALB1, RANBP6, BCL2L13, GRAMD1C, HAS2-AS1, LNX1, TOGARAM1, ACOT7, C10orf88, NCOR1, AHSA2P, CLECL1, BCCIP, NPTX2, ALDH9A1, DDX3Y, PFKP, KPNA1,
ELAVL3, CCDC15, RAB27B, PRRT2, PRRG3, MIF4GD, DLK2, KDELR3, FHIP1A, HCCS, CLDN16, HIVEP2, DVL3, ORM1, ABHD14B, IGHMBP2, GLP1R, DENND2D, EZH1, IGSF23, HOXB2, CDC37, MRPL40, KMT2C, LARP1B,
ADAMTS12, LOX, MTURN, ICOSLG, AKT2, NDUFV1, CLDN6, LCLAT1, DPH1, PLA2G4F, CAPG, BRI3BP, MIR4281, MARCHF9, CUL3, LOC389705, CEBPE, CIT, G6PC1, NBAS, PHF21B, RAMAC, RASSF8, ATCAY, PABPC4,
MIGA2, IGSF9, ABHD10, RER1, SHISAL1, PARS2, PGLYRP1, ITGA2B, DDR2, MIR3142, MCM9, RAMP1, POLR2E, KCTD19, ACTN2, MPND, ADGRB3, GREB1, KARS1, BIN1, GNA11, NT5C3A, BNIP1, CFAP299, CARD8,
PNPT1, HNRNPA0, MIDN, PCOLCE2, PCNX2, CCDC124, CYB5R5, L1CAM, KIF2C, GEMIN7, ABCA11P, ASB3, CDC16, C8A, GMEB2, ALKBH5, EPG5, BTBD19, BFSP2, KCTD2, LGALS1, KCNT1, CDNF, COLGALT1, LOC284412,
FAM24A, ALG3, ARHGAP42, JPT1, IGDCC3, DBNL, C5orf24, NPHP3-ACAD11, CLEC11A, ALAD, CTSC, DIXDC1, NDUFB8, BRK1, KDM3B, ATP6V0A4, FAM78B, PPIL4, ELAPOR2, EIF3B, IFT74, OLFM1, CLDN23, LOC401127, AKR1C4,
PLPPR2, FN3KRP, ATP2A2, IGF2R, RELA, PTPRCAP, FGA, KLHL31, MRPL11, ADSS2, ACAD11, PSAT1, KLHL9, G3BP1, AP4S1, H4C1, CES2, ELOVL6, ANKFY1, CAMSAP1, NUF2, MIR4308, ASGR2, LEPROTL1, PRR20C,
NAA15, MTMR11, VMA22, MIRLET7A1, MSL1, HEXIM2, KCTD10, ALG8, CASP8AP2, CLHC1, ME3, NSRP1, PCDHA12, KIF20B, RAD51AP2, EVI2B, MRGBP, PLAA, PGBD4, NOTCH2, ANKZF1, CRTC2, ATAD2, MLLT10, DOK1,
LOC283856, MIR323A, CYTH2, DLG2, INPP5E, PDZD4, GPX1, LTO1, MYG1, AOX1, LCK, PI4KA, HRCT1, ABHD14A, RAC3, NR0B2, ADM5, BIRC3, CAB39L, EEF1AKMT2, RFESD, KCND3, IGF2BP1, BUB3, TMEM277P,
MAP3K4, IBTK, DEF8, CCR10, POU3F2, KIF5C, PRXL2B, MIR378D2, NR2C2, RFPL4B, PCSK1N, HLX, POGK, COX8A, ARPP19, EEPD1, CHIC2, NUDT21, KCNC2, CWF19L2, MAPKAPK3, GID8, NDUFC2, NSMCE1, SLC71A2,
MTMR9LP, FGGY, UQCC4, EPB41L4B, PLRG1, NIPAL2, LOC613038, GOLGA7, LOC440434, GAL3ST2, KPNB1, COBLL1, MED28, LOC648987, FAM167A, R3HDM4, SLF1, HMGCL, CFLAR, GGNBP2, POLI, ATPAF1, TENT5B, FGFRL1, B4GALNT1,
PHAX, LAPTM5, CBX7, RASSF1, MFAP3, HAP1, MED16, ANO3, MIR3678, LSMEM1, B3GNT4, GRID2, RBL2, RAB4A, PSD2, COLEC11, CHTF8, GRPEL1, COIL, FAHD2B, EEFSEC, MIR5047, GTF2IRD2, ALPG, METTL13,
METRNL, HSPBP1, CATSPERE, KRT4, P4HA1, DYNLRB1, ACSL4, MIR143, PRRG1, PGK1, NAA40, PTPRG, ATP11C, EPC1, INPP5J, HIGD1A, FLYWCH1, C1orf35, PLA2G6, NUDT16L1, MYO1A, DYNC1H1, PDS5B, TENT4B, DYNC1LI1,
LMF1, NTRK1, PFAS, HINT3, KDELR1, MED12, MTRNR2L1, CPZ, RBM38, MIMT1, KCNV1, IL22, RASSF10, GSR, FBXO3, KLHL12, FSTL3, PRDM12, HSPB2-C11orf52, SLC66A1, MAGEB10, MAPRE2, PAPPA, RBM23, GZF1,
CRIM1, OXSM, PSMC3, RAB11FIP3, RBBP4, EDEM3, FAM226B, TAFA5, IL6, HDLBP, NTHL1, GAGE6, FAM169A, POGLUT1, NUMB, NDUFS8, MIR3185, MYEOV, COPS3, FBXW11, ADO, NDUFB3, RANGAP1, GRWD1, LRTM3,
AGPAT4-IT1, PLSCR3, AJAP1, GPR183, POLH, KIF19, DPP10, GRIN2A, PENK, POLE4, ASAP2, PBX1, BEND6, CUTC, HSPA9, METTL2A, FLJ36777, CYBB, PIK3R3, ICA1L, CD70, EWSAT1, HIPK1, ARHGAP30, MIA-RAB4B,
MMS19, H2AC17, NEMF, MED14, RBMXL1, GSTT1, MED26, JMY, NDUFAF7, PLCL2, NECAP1, AMOTL1, PGRMC2, RFX1, BBS7, RAB37, IGFBP4, ANP32A, KRTAP16-1, ATRN, DYRK2, MGP, MIR219B, GADD45GIP1, FKBP9,
PRKAB1, PDCL, METTL8, ABTB2, LOC440300, PTGIS, CFAP97, NF1, EFTUD2, C7orf57, RAP1GAP, BTG3, GNPDA2, PPIE, HPS1, ERCC5, PRSS50, DECR1, GALK2, DPY19L2P3, SELENOH, PYGO1, CBX2, FOXL1, CDKN2B,
MTG1, ILKAP, POMT2, PSMC6, PCGF6, NARF, FHOD1, LOC100128531, CDIPT, KRTAP5-1, RTL6, ESD, ABITRAM, PCNX4, MTMR10, HEXA, PREP, KIF3C, NUDT12, EPHA7, ARHGEF26-AS1, C3orf80, MIR3180-4, LOC100505658, CIAO2A,
BTD, PIRT, LOC646999, NDUFA12, H4C15, CMBL, POLDIP2, MCM10, PIP5K1A, ADAMTS19, NLK, MIR130B, GTPBP10, HNRNPF, FREM3, NXT2, ID4, CEP44, LONP1, PPT1, HCN1, DOHH, BPIFB2, HDHD2, LOC285000,
MEIS2, FRG1BP, LPAR5, CIAO2B, EGR3, DCLRE1B, DHCR24, COQ9, KCNA5, ADAM19, MCCC2, LHB, HPD, DKFZP434A062, KLHL5, POLD2, MIR4276, ADCK1, P4HA2, NTSR1, IRGQ, NAT16, CLPB, LOC100270804, PIP5K1B,
GEMIN8, C1R, FOXO3, EPHB4, GAA, PFDN2, PCDHA8, LRRC36, FAM227A, ERGIC1, COX14, B3GNT2, BCDIN3D, APOO, OCIAD1, LIN7C, NTM, MIR4273, MIR1207, REM1, NBEA, HSPA7, AVIL, CBR4, PCBP1-AS1,
HADH, CDON, PJA1, CDK8, LDLRAP1, GPATCH11, ITGB4, CCZ1B, C12orf42, IL6ST, PTGES2, FAM120C, PHB2, DNAJC24, RAMP2, NHLH2, DPH7, ECSIT, IRX2, CCDC62, DHX34, L3MBTL3, CEACAM5, AAGAB, AKR7L,
PSPC1, ANKRD18DP, B4GALNT3, C1orf52, MIR4792, RB1, ARL11, CNTNAP2, NPEPPS, FAH, SIRAL2, KCNF1, DIP2A, NDST2, GAPVD1, OIP5-AS1, FTSJ1, EFHD2, CACTIN-AS1, ACOT13, KCNH1, FAM184B, GAL, NCOA2, MLLT10P1,
ACD, BDNF-AS, MSH4, HAS2, PDGFRB, ACTR10, DUX4L4, DNAJC2, KYAT1, BCAM, PCTP, AGT, NAT9, FIS1, LRRC27, FLNA, BRIP1, CBS, LOC100507634, KYNU, MIR2117, SACK1H, EMC2, PPCDC, NEK6,
MPLKIP, GPR37, RECQL5, LOC63930, OR1I1, BCOR, CC2D2B, CAGE1, DBT, DLL4, ZNG1E, PYCR2, MINDY4, IL7, LOC643770, NCAPD2, CAD, KRT5, FLCN, GHSR, METTL2B, DEMA1, PROC, MEGF9, BTN3A3,
DDX46, LIF, EDN2, EXD1, DNAJC22, PQBP1, AMACR, RBM4B, PAM16, APBA1, LRRC3, CLCN7, DHRS12, NF2, PC, DONSON, BMP8A, DCUN1D1, CREB3L4, CRIPT, FBN3, H2BC12, POU3F1, CAPRIN2, RAD54L,
GPR180, RFPL2, HSP90B1, RALB, ASH1L, MIR4665, CCNB1IP1, MIR1281, BTF3L4, EGFEM1P, LINS1, AXIN1, KCNQ1OT1, ABHD14A-ACY1, FABP5, IKBKB, NDUFB5, GALR2, ACSL3, CABP1, CD200, RASSF3, PLA2G12A, BRD3OS, GCNT2,
CFAP46, ATP5PB, KIF11, DPY19L4, KCNG1, NR0B1, C6orf62, ISY1-RAB43, FAM13C, MCUR1, POLR2B, PCMTD1, GPBP1, FOXA1, ATOH1, APEX2, PAN3-AS1, IFFO1, GATM, LMNA, RAC1, FZR1, CNOT4, MDH1B, MRM1,
OXA1L, CFAP184, MYH7, MDFI, HR, FBL, CHTOP, EGR1, AEN, FAM47E-STBD1, NEK10, CADPS2, GYPB, ABHD11, HECW1, MXD4, ENTPD5, RBL1, COTL1, LIPA, IREB2, MEA1, NDRG2, MSX1, GTF3C3,
MIR3975, NTNG1, REV1, NEIL2, PLEKHA1, FAM217B, PNMT, DRC10, LOC100506178, MIR4681, DFFA, MAT1A, DNAJC9, ANKRD13C-DT, RBFOX3, TEDC1, MTCL1, PNPLA2, D2HGDH, MEFV, SIRAL1, GIT2, RAB33B, KBTBD3, OR52A1,
H3C8, AP2B1, PRSS36, MYCBPAP, RELT, CIB2, HSD11B1, PWWP2A, PPA1, PIP4K2B, MARCHF5, PAQR5, POU2F3, MBOAT2, OTOF, FPGT, CSF1, GABRR1, DLST, FBXL19-AS1, MFN2, ICE2, KCNJ11, CTPS2, INTS3,
PSPH, PDCD2, MIR3651, PSG11, PPP1R3F, CA1, MRPL45P2, RBM20, FBXO25, ATP6V1A, PLAU, ABCE1, PITPNM1, COQ8A, PDGFC, BCL10, EMD, DLC1, KIAA0753, LINC00265, NKAPP1, MFHAS1, RACK1, GNAL, CES1,
MIR411, CBX4, ORMDL3, PNPO, GTF3A, BZW2, GPR157, GABPB2, MRS2, HOXA10, ANKRD33, ACP3, GARIN4, INPPL1, NMD3, MBD5, CACNB1, DIDO1, ECSCR, ATP1A1-AS1, PPP1R13B, BMS1, NEDD4L, GALNT11, PPM1J,
CDCA5, ERCC6L2-AS1, MLF2, HOATZ, TEKTL1, HEATR3, HPN, ABCG5, PAF1, E2F2, NUMBL, PSMD7, MLF1, PDCD7, CTNNAL1, OAF, CSTPP1, FOXC1, PMF1-BGLAP, PRSS3, ESRRA, ANKRD24, INCENP, CD74, COX11,
HES3, BICD1, PPM1L, AVPR1B, RAD23A, ANK3, MGST1, ATG4D, GTF2IP1, GRHL1, ANXA11, GJD2, IFNAR2, HDAC10, CTIF, PPP2R2A, WASHC2A, NFX1, DGLUCY, PABPC1L2A, BUB1B, GNL1, BEST4, IL12B, ADCY6,
FBXL17, HERPUD2, UQCC6, OR2T2, BCL6, LRRC8C-DT, PHF23, PAIP2B, MIX23, PIAS2, ASB9, PSMC1, BHMT2, JUND, MORF4L1, GJD4, FOXH1, POLD3, MIR4740, MIR656, DNAJC5B, RBAK-RBAKDN, LRRC42, LGMN, MATR3,
HIPK3, GLS2, FERRY3, CLUH, ERF, PLAGL1, E2F5, PRR14, ARHGAP1, IMMP1L, KLF4, ELK3, CHRNA2, IFT52, MRPL34, PAK6-AS1, C5orf63, NRXN2, HSPA2, CSNK1E, SLC60A2, BCL2L11, CCDC136, AP5M1, HOXA11-AS,
NDUFA13, CT62, DUSP5, LOC100630923, MIR3650, GSPT1, DLG4, POLR3D, CHORDC1, POLR2C, CAMTA2, PCDHGA10, ETV5, AHI1, LINC03033, AQP1, MIR18A, DZIP1L, MIR29A, LOC389906, ANKRD20A3P, NOP53, EEF1AKMT1, MIR4692, LOC100507346,
MIR3917, LOC150776, BLOC1S2, NT5DC2, RTL8B, MDN1, GOLGA7B, HM13, PCBD2, SACK1E, DVL2, PEX11A, CYSRT1, RBMX, MIR4745, GRK7, LINGO4, PTPRO, COX17, AFG1L, RFX7, GAREM1, FAM24B-CUZD1, DEK, FAAP24,
NKAIN1, CINP, MIR3170, MIR564, GPR21, IQUB, MCF2L2, KATNAL1, ELOF1, LCN8, EPHX3, PEX3, ARFIP2, NEDD9, GRB10, FGG, C1QTNF3, GSTCD, ACTA1, LARGE1, CREBL2, MAGEB3, DNAJC4, CAMK2N1, PARG,
LAD1, EFCAB13, PLCD1, GGN, KDM6B, IRF8, MLXIP, PHF12, MIR3939, GPT2, COX6C, MAP3K6, PIEZO2, ARRDC2, AMZ2, BRMS1, HERC2P2, DLD, MCM8, PIR-FIGF, AP2M1, RAB20, CHRD, DIPK1A, CNBP,
CD59, NPC1, MXD3, CA10, PTRH1, CASTOR3P, H3C6, CEMIP, FGFR1, COX5A, MATK, BAGE, ENAH, COL5A1, HCLS1, HOOK3, FKBP7, MIR4453, BTRC, DDX39B, KAT2B, PLIN1, JDP2, MIR3675, GMPR,
JOSD2, EFEMP1, BARHL2, CIAPIN1, MATCAP1, INAVA, RDM1, MED15, RBM26-AS1, CDH24, NOMO2, FANCC, MYO9B, MIR4435-2, RBM33, DNAJC5, ARFGEF1, DKFZP434J0226, IPMK, HELQ, MAX, MIR4685, KLHL29, NAA38, CFAP410,
CCDC71, GNAO1-AS1, NEK11, NEK1, CFAP57, NEK2, CRAT, ANTXR1, ADNP, LINC00339, NUP62, AKAP1, OPTC, PABIR1, MOB2, H2AC15, MOGAT3, MIRLET7I, LTAP1, MLLT6, MIR4289, GCLM, HIF1A-AS2, JRK, CLEC16A,
GTF3C1, C20orf96, ALKBH1, DNAJA3, LARP4B, PKNOX2, NTAN1, LOC730102, CAPN6, PSMD4, LRRC10B, LOC388942, IGLON5, MRPL9, HSPBAP1, FAM225A, DHX40, PPP1R1A, DLX1, DGAT2, IFI6, PDIA6, BICDL3P, KATNB1, CIDEB,
HFE, CCDC121, LIPT2, BET1L, LIN54, ATG13, MIR3928, PLA2G7, MARK3, MAPK12, NFATC2, DNAAF2, INSL4, GATD3, LINC01551, RAPGEFL1, CLCF1, NUDCD1, MIR1227, EXTL3, FAM76B, NAA30, PRR3, CCL15, PEA15,
LSM6, LHFPL5, PCDHA6, FAM133A, PPM1M, FAM3C, MTSS2, IMMP2L, DIRAS2, MBD3, IRF2BP1, E2F6, CIMAP2, DTX2, KCNIP4, ENDOD1, CALM1, MCM3, BTN3A2, FAM168A, FAM20A, PRSS16, CAMKK2, EP400P1, ADD3,
C22orf23, PMS2P3, FBXL12, NNMT, DENND5B, SLC71A3P, PFKFB2, NUCKS1, MCOLN1, CPT1A, AZIN2, MIR708, RABIF, APC2, EIF4A1, PABPN1, IGFN1, LINC00273, CDC45, DDX28, ATP5MC2, CDH2, KRTAP11-1, KIAA0319L, ARMCX6,
CNTLN, MTFR2, HSPA14, DPP9, JARID2, BBLN, CNPPD1, MAP3K12, LARP4, HDHD5-AS1, RAB1B, OPA3, DNAAF9, PIK3R2, POLDIP3, CHERP, C16orf86, OGA, AGTR1, P2RY1, NPHP1, MRPL57, OGFRL1, MIR4500HG, FRMD5,
BACE1, FDPS, CA12, PARP16, PCNX3, CEBPA, MIR3652, ARPC1A, HMGCS1, IL27RA, DHRS4, QARS, BDH1, LBH, ISLR2, CRYZ, POFUT2, DENND5A, MBTD1, EPB41L5, PMEL, PSME4, ARSG, RASGEF1C, IDH2

Link: http://www.ncbi.nlm.nih.gov/gene/5978
